Organism: Homo sapiens
Source: Harmonizome dataset PFOCR Pathway Figure Associations 2024
Set type: pathway
Association: protein-pathway associations extracted from figures in published literature
Measurement: association by literature curation

Genes (11):
STAT3 SMAD1 HAMP TF SMAD5 BMP6 IL6 TFR2 HFE IL6R SMAD4

Gene set: PMC3234335__F1
Hereditary Hemochromatosis and Transferrin Receptor 2 (Pathway Figure Optical Character Recognition, )
Study: PMC3234335
Link: https://pfocr.wikipathways.org/figures/PMC3234335__F1.html
